Organism: Homo sapiens
Source: ChEA3 tissue library, muscle
Content: genes co-expressed with the factor in samples of this tissue

Co-expressed genes (299):
GTF2IP20, AP000347.2, CROCCP3, RSKR, TPCN2, WDR59, TRIM52, ENOSF1, RIC3, WASH5P, SLC25A45, TMEM63A, AC024560.3, SCAND2P, CCDC180, ZNF154, HERC2P9, DNHD1, NSUN5P1, MROH7, ACSF3, CBFA2T2, CATSPER2, POLR1HASP, SLC2A11,
ACP6, RALGPS1, GOLGA6L9, LRIG2, MAPKAPK5, ZNF445, TTC7B, UBAP1L, DIP2A, NEIL1, SLC13A4, TTBK2, BMS1P1, PROM2, GTF2IP12, BCAS3, LRCH3, CLK3, SZT2, STAG3L5P, TMEM120B, POLR2J3, ZMAT1, CSPG4P12, ADCY10P1,
USP49, MDM4, RP11-568K15.1, ARID1B, C2orf92, RPS6KL1, TRIM66, GOLGA8N, TRPV1, CES3, KLF8, MYO18A, DIS3L2, ZNF814, MACROD2, EPB41L4A, ARIH1, ZNF767P, MPV17L, GPLD1, HECTD4, RNPC3, LRRC37A2, GARNL3, RAD52,
SPDYE16, CARINH, CAPS, ZBTB25, HYPK, GOLGA2P5, MICAL3, CIITA, LINC02210, DRC8, ACAP1, CHST12, NAIP, DMAC2L, ZNF891, ACOT11, ANKRD20A5P, HERC2P2, SSBP2, TNRC6C, PHKA2, RP11-231P20.2, DNM1P51, ZNF7, ZNF785,
CLMN, BCLAF3, JMJD7-PLA2G4B, BCO2, TRMT44, ECHDC2, SFXN5, RP11-1023L17.1, BX004987.1, ZC3H6, CLEC16A, LRRC37B, CENATAC, RBM33, XPNPEP3, ATG16L2, ZNF529, CATSPERG, TARBP1, AFG3L1P, PPP1R3E, RP11-9J18.1, POGZ, MED28, MRPS5,
RREB1, CFLAR, STAG3L2, YBX2, HINFP, CFAP70, CARD8, ZNF385C, TTC34, INSL6, ZNF793, RBM28, CYP2E1, RPS6KA5, MCF2L, ERVW-1, STAG3L3, FGF13, VPS53, ZNF431, GOLGA8R, PAAF1, ZNF383, C3orf62, PIGL,
F2RL3, MUC20, AGAP4, PPARGC1B, AKR1B15, CTD-2554C21.2, RP11-124L9.2, TMEM236, TMEM184A, RP3-449O17.1, SLC25A27, AC002429.5, PEX1, CICP27, SMYD4, SLC4A5, FUT1, AMY2B, ELMOD3, KANSL1, EHMT1, PLEKHM1P1, RBM5, MAGI2, SCART1,
CAPS2, TSPOAP1, COL28A1, ARL17B, GABPB2, MYO15B, MRTFB, HYKK, NPIPB4, DPY19L2P2, LRRC37BP1, MADD, PER2, ZNF280D, RP11-726G1.1, GTF2IRD2B, STAG3, WDR97, LILRB4, MED9, FAM47E, GANC, IKZF3, ZNF546, ACSL6,
SCG3, ARL10, UPB1, EXD3, FYB2, ABCD4, PILRB, SHPRH, RP11-504P24.3, ATXN3, RASGRP3, ZXDC, AC004076.7, ADAM32, HDAC6, NPAP1, TIGD1, CHRM5, SPDYE2, PKD1L2, ASPA, SSTR2, RP11-386I23.1, HCAR1, KAT6B,
RP11-507M3.1, ZNF493, GPR155, OPA3, RILPL1, MTO1, UBN2, LARGE1, SRARP, CASP10, RP11-453N18.1, INO80D, MYO15A, FSTL4, ABCC9, SPN, RHEX, UVSSA, FGD2, SCAI, GLB1L3, ZNF875, SCIMP, ZNF843, PRKCH,
PARP6, COA1, LIMD1, ZNF587, KRT42P, ANKLE1, POU5F2, HLA-L, NOPCHAP1, FCSK, SFXN2, RP11-646I6.3, DLEU1, CLK4, MECP2, PIAS2, CECR2, CASZ1, MBD5, TAF1, SLC71A3P, GRM6, CCT6A3P, TMC2, CECR7,
ZNF19, AL354822.1, PAN2, TUBGCP4, RP11-226E21.4, ZNF506, TIMM23B, RNF125, ZNF554, CELF1, NPIPB3, MLANA, NPIPB5, SLC35E3, CARF, EPC1, ZBTB37, MCF2L2, TRPM4, RABGAP1L, MYH7B, NRDE2, CYB5R5, INPP5B

Transcription factor: L3MBTL1 (L3MBTL histone methyl-lysine binding protein 1)
